DMKN (Homo sapiens): relations recorded in MSigDB transcription factor motif sets

DMKN has its expression controlled by FOXF2; JUN; MAZ; PAX4.